# immunodeficiency 33

Organism: Homo sapiens
Source: Rat Genome Database disease ontology annotations
Evidence codes: EXP inferred from experiment; IAGP association of genotype and phenotype

A combined immunodeficiency characterized by early-onset severe infection and variable immunological abnormalities that has material basis in hemizygous mutation in the IKBKG gene on chromosome Xq28.

Genes annotated directly (1):
- IKBKG (inhibitor of nuclear factor kappa B kinase regulatory subunit gamma): EXP from CTD; IAGP from ClinVar; IAGP from OMIM; 4 more

Identifier: DOID:0112003
Synonyms: AMCBX1; atypical mycobacterial infection, disseminated, X-linked 1; Atypical Mycobacterial Infection, Familial Disseminated, X-Linked 1; atypical mycobacteriosis, familial, X-linked 1; IMD33; IMMUNODEFICIENCY 33, MYCOBACTERIOSIS, X-LINKED
Parent terms: is a X-linked recessive disease; is a combined immunodeficiency; is a Nontuberculous Mycobacterium Infections
